# early endosome membrane (GO:0031901)

Organism: Caenorhabditis elegans
Source: WormEnrichr library GO Cellular Component AutoRIF
Set type: genes linked to the term through PubMed papers that mention both

Genes (144):
- aex-6 (small monomeric GTPase)
- agef-1 (SEC7 domain-containing protein)
- alfa-1 (ALS/FTD Associated gene homolog)
- arf-6 (ADP-ribosylation factor 6)
- C27B7.7 (Ig-like and fibronectin type-III domain-containing protein C27B7.7)
- cam-1 (Tyrosine-protein kinase receptor cam-1)
- cav-1 (Caveolin;Caveolin-1)
- cav-2 (Caveolin-2)
- cccp-1 (CARD domain-containing protein)
- cdc-42 (Cell division control protein 42 homolog)
- ced-1 (Cell death abnormality protein 1)
- ced-10 (Ras-related protein ced-10)
- ced-2 (Cell death abnormality protein 2;SH3 domain-containing protein)
- ced-5 (Dedicator of cytokinesis protein 1)
- chat-1 (CDC50 family protein chat-1)
- chup-1 (Cholesterol uptake protein 1)
- cnb-1 (EF-hand domain-containing protein;Protein phosphatase 2B regulatory subunit cnb-1)
- cup-5 (Polycystin cation channel PKD1/PKD2 domain-containing protein)
- cwn-1 (Protein Wnt-1)
- cwn-2 (Protein Wnt-2)
- daf-16 (Forkhead box protein O)
- daf-4 (Cell surface receptor daf-4;Serine/threonine-protein kinase receptor;receptor protein serine/threonine kinase)
- dma-1 (LRRCT domain-containing protein)
- dnpp-1 (Aspartyl aminopeptidase)
- dyn-1 (Dynamin)
- eat-17 (Rab GTPase-activating protein eat-17)
- egl-19 (Voltage-dependent L-type calcium channel subunit alpha)
- ehbp-1 (EH domain-binding protein 1)
- ehs-1 (Eps15 (endocytosis protein) Homologous Sequence)
- elks-1 (ELKS/RAB6-interacting/CAST family member 2)
- exc-4 (Chloride intracellular channel exc-4)
- exoc-8 (Exocyst component Exo84 C-terminal domain-containing protein;PH domain-containing protein)
- F21D5.3 (Multicopper oxidase;Plastocyanin-like domain-containing protein)
- F35A5.8 (BAR domain-containing protein;SH3 domain-containing GRB2-like protein B1)
- fath-1 (Fatty acid 2-hydroxylase)
- flcn-1 (Folliculin;Folliculin DENN domain-containing protein;UDENN FLCN/SMCR8-type domain-containing protein)
- fpn-1.1 (Solute carrier family 40 member)
- gck-1 (Germinal center kinase 1;non-specific serine/threonine protein kinase)
- glo-3 (Gut granule LOss)
- glr-1 (Glutamate receptor 1)
- hgrs-1 (Hepatocyte growth factor-regulated tyrosine kinase substrate)
- hpo-30 (Clc-like protein)
- inx-10 (Innexin;Innexin-10)
- inx-8 (Innexin-8)
- itsn-1 (Intersectin-1;SH3 domain-containing protein)
- klp-6 (Kinesin-like protein)
- kri-1 (FERM domain-containing protein)
- lgg-1 (Protein lgg-1)
- lgg-2 (Protein lgg;Protein lgg-2)
- lin-10 (Protein lin-10)
- lin-18 (Inactive tyrosine-protein kinase RYK)
- lmp-1 (LAMP family protein lmp-1)
- lov-1 (Location of vulva defective 1)
- lst-4 (PX domain-containing protein;Sorting nexin lst-4)
- mfsd-6 (Major facilitator superfamily associated domain-containing protein)
- mig-14 (Protein wntless homolog)
- mrck-1 (Serine/threonine-protein kinase mrck-1;non-specific serine/threonine protein kinase)
- mrp-4 (Multidrug resistance-associated protein 1)
- nab-1 (Neurabin-1)
- nhx-2 (Na(+)/H(+) exchanger protein 2)
- obr-1 (Oxysterol-binding protein)
- ogt-1 (UDP-N-acetylglucosamine--peptide N-acetylglucosaminyltransferase;protein O-GlcNAc transferase)
- par-5 (14-3-3 domain-containing protein;14-3-3-like protein 1)
- par-6 (Partitioning defective protein 6)
- pbo-1 (EF-hand domain-containing protein)
- pbo-4 (Na(+)/H(+) exchanger protein 7)
- pept-1 (Peptide transporter family 1)
- pkc-3 (Protein kinase C-like 3)
- plr-1 (putative E3 ubiquitin-protein ligase plr-1)
- pssy-1 (Phosphatidylserine synthase)
- ptp-3 (Tyrosine-protein phosphatase Lar-like;protein-tyrosine-phosphatase)
- rab-10 (Ras-related protein Rab-10)
- rab-3 (Ras-related protein Rab-3)
- rab-35 (Ras-related protein Rab-35)
- rab-5 (small monomeric GTPase)
- rab-6.1 (Ras-related protein rab-6.1)
- rab-6.2 (Ras-related protein rab-6.2)
- rab-7 (Ras-related protein Rab-7a)
- rab-8 (Ras-related protein Rab-8A)
- rabx-5 (Rab5 GDP/GTP exchange factor)
- ral-1 (small monomeric GTPase)
- rbf-1 (Rabphilin-1)
- rei-1 (Guanine nucleotide exchange factor rei-1)
- rho-1 (Ras-like GTP-binding protein rhoA)
- ric-19 (Resistance to inhibitors of cholinesterase protein 19)
- ric-3 (Resistance to inhibitors of cholinesterase protein 3)
- rme-1 (Dynamin-type G domain-containing protein)
- rme-2 (EGF-like domain-containing protein)
- rme-4 (UDENN domain-containing protein)
- rme-8 (J domain-containing protein)
- rnf-1 (RING-type domain-containing protein)
- sam-4 (BLOC-1-related complex subunit 5)
- sand-1 (Vacuolar fusion protein MON1 homolog)
- scav-3 (Sensory neuron membrane protein 2)
- sdpn-1 (SH3 domain-containing protein)
- sec-8 (Exocyst complex component 4)
- sel-2 (Putative neurobeachin homolog)
- sep-1 (Separin homolog sep-1)
- sid-1 (Systemic RNA interference defective protein 1)
- sid-2 (Systemic RNA interference defective protein 2)
- sid-3 (Tyrosine-protein kinase sid-3)
- sid-5 (Systemic RNA interference defective protein 5)
- slcr-46.3 (Proton-coupled folate transporter)
- sma-6 (Serine/threonine-protein kinase receptor sma-6)
- snap-29 (Soluble NSF attachment protein 29)
- snb-1 (Synaptobrevin-1)
- snt-1 (C2 domain-containing protein;Synaptotagmin-1)
- snx-1 (PX domain-containing protein)
- snx-3 (Sorting nexin-3)
- snx-6 (PX domain-containing protein;Sorting nexin/Vps5-like C-terminal domain-containing protein)
- spe-5 (V-type proton ATPase subunit B 2)
- sph-1 (MARVEL domain-containing protein)
- spp-10 (Saposin B-type domain-containing protein)
- sur-6 (Serine/threonine-protein phosphatase 2A regulatory subunit sur-6)
- syd-1 (Rho GTPase-activating protein syd-1)
- syd-2 (Liprin-alpha)
- syx-4 (Putative syntaxin-4)
- T16G12.1 (Putative aminopeptidase-2)
- tag-180 (VWFA domain-containing protein)
- tat-1 (Phospholipid-transporting ATPase tat-1)
- tat-5 (Phospholipid-transporting ATPase;putative phospholipid-transporting ATPase tat-5)
- tbc-10 (Rab-GAP TBC domain-containing protein)
- tbc-2 (PH domain-containing protein)
- tbc-8 (Rab GTPase-activating protein tbc-8)
- tgn-38 (Trans-Golgi network integral membrane protein 2)
- toca-1 (Transducer of Cdc42-dependent actin assembly protein 1 homolog)
- toca-2 (Transducer of Cdc42-dependent actin assembly protein 2 homolog)
- unc-10 (Rab-3-interacting molecule unc-10)
- unc-108 (Ras-related protein Rab-2)
- unc-116 (Kinesin heavy chain)
- unc-16 (JNK-interacting protein)
- unc-2 (Voltage-dependent calcium channel type A subunit alpha-1)
- unc-26 (Synaptojanin)
- unc-36 (Voltage-dependent calcium channel unc-36)
- unc-41 (Putative stoned B-like protein)
- unc-43 (Calcium/calmodulin-dependent protein kinase II association-domain domain-containing protein;Calcium/calmodulin-dependent protein kinase type II)
- unc-57 (Endophilin-A homolog)
- vha-12 (V-type proton ATPase subunit B 1)
- vps-33.1 (Vacuolar protein sorting-associated protein 33A)
- vps-33.2 (Vacuolar protein sorting-associated protein 33B)
- vps-35 (Vacuolar protein sorting-associated protein 35)
- vps-39 (CNH domain-containing protein;Vacuolar protein sorting-associated protein 39 homolog)
- wve-1 (WH2 domain-containing protein;Wiskott-Aldrich syndrome protein family member)
- ykt-6 (synaptobrevin family protein)
